Organism: Drosophila melanogaster
Source: FlyEnrichr library GO Cellular Component 2018
Set type: genes annotated to a Gene Ontology cellular component

Genes (33):
- moody (moody)
- Lac (Lachesin)
- vari (varicose)
- Atpalpha (Na pump alpha subunit)
- Nrx-IV (Neurexin IV)
- l(2)gl (lethal (2) giant larvae)
- Nrg (Neuroglian)
- CG45049 (uncharacterized protein)
- bbg (big bang)
- Fas3 (Fasciclin 3)
- bark (bark beetle)
- Tsf2 (Transferrin 2)
- kune (kune-kune)
- Tsp2A (Tetraspanin 2A)
- Cont (Contactin)
- dlg1 (discs large 1)
- nrv2 (nervana 2)
- Gli (Gliotactin)
- Ssk (Snakeskin)
- Mdr65 (Multi drug resistance 65)
- Mcr (Macroglobulin complement-related)
- Patj (patj)
- cora (coracle)
- CG6398 (uncharacterized protein)
- sinu (sinuous)
- scrib (scribble)
- sdt (stardust)
- pck (pickel)
- crim (crimpled)
- wun (wunen)
- yrt (yurt)
- CG3770 (uncharacterized protein)
- mesh (mesh)

Set: septate junction (GO:0005918)
